Organism: Homo sapiens
Source: Harmonizome dataset TargetScan Predicted Nonconserved microRNA Targets
Set type: microRNA
Association: target gene-microRNA associations predicted using nonconserved miRNA seed sequences
Measurement: association by computational motif search

Genes (532):
NLRP11, BRWD1, CWC27, ADD3, SLITRK1, HIBADH, PCDHB15, PSMC3IP, ZCCHC9, MUC17, N4BP2, C10orf90, PRPF18, ACAN, RASGRF1, PRMT3, IL15, SRSF5, ADCYAP1, EIF4E, SYNE1, CASP12, TTC8, TBC1D19, IGFBP3,
MEP1B, ATF7, PNLIPRP3, GRXCR1, C12orf56, EYS, SLC25A46, THAP6, PLSCR5, ZNF81, TTC32, TNFAIP3, AGL, LTV1, FOLH1B, PPIL3, PDCD1, RANBP6, TMPRSS11B, STBD1, DNAAF4, ZNF16, IDE, PARP9, ATM,
C4orf33, PIGW, FDXACB1, FOLH1, TM4SF19, BEND4, ESCO2, MARS2, DBR1, HMGN5, MATCAP1, HNMT, COMMD8, ZSCAN25, LSM8, CCDC39, STARD13, TUSC1, CSGALNACT2, SAXO2, TPD52L2, CA2, MAGT1, NIN, IL22,
UBE2D1, EPB41L2, UBE3A, TNFSF9, SLC35F5, KIFBP, BUB3, PATE1, GABRG1, ANXA1, LYPD6, ALG10, NOL3, PRG4, PKD1L2, TMA16, GATA3, SLC35E1, ZFP36, ANKRA2, SLC25A27, MTERF2, CATSPERT, ZNF189, SLC22A10,
EEA1, ACSL6, CCDC50, LRRC58, LPP, CCL7, IGFBP7, GSK3B, HOXA1, RELCH, ST8SIA4, MSH4, CXCL5, PAPPA2, ZC3H8, TBC1D23, DISC1, BIRC3, SEPSECS, FUT4, TTLL7, PLAC8, SDR16C5, ELOVL7, STXBP5,
NUP35, ZNF493, DCAF6, TMEM192, BLTP1, XIRP2, ZNF519, MPHOSPH6, ZFP14, CCDC47, ITGAV, CCL11, MYO5C, MYF5, NETO1, FRG2, ZNF674, EGFL6, CCL18, SLC30A5, FBXO43, GABRR1, CALD1, ZFP37, CYB5A,
ATAD5, RAB38, CCSER1, ATAD2, TAS2R20, CEBPB, MAD2L1BP, IRAG2, ASGR2, RNLS, RALGDS, MAK, TENT2, TMEM161B, NSUN3, DNA2, DSN1, HTR2B, SWT1, CCDC191, FMO5, C3orf70, MISO1, NEK2, CAAP1,
GABRG2, PABPC1L2B, KRTAP1-5, RSF1, CXADR, NFXL1, RNF149, HYAL4, PCDHGA11, NRP2, CORIN, GATA6, OR2C3, SRSF10, KRCC1, CLDN11, RPRD2, BLTP2, OSTF1, GDPD1, MIPOL1, ALDOB, AP1S3, SPO11, TCF24,
DMXL1, FBXO34, ZNF677, COL4A3, CCDC127, ZCCHC4, CDK20, CAV2, NDUFAF5, ABCB10, RFK, SPOPL, ARHGAP6, CLDN12, RNF14, IFNA2, CLEC12B, CELA2B, POFUT4, TIGD4, RGS5, PTGER3, FLG, ZNF471, ASB5,
RIGI, USP53, ZMAT3, TSHR, COPB2, CDC14A, KIN, MED23, MTCP1, TMEM196, PF4V1, CYP2C9, SUPT4H1, TRNT1, SGPP1, MOCS2, RHPN2, SPC25, EPDR1, SLC4A5, SPIN1, OPRM1, CERS3, C1D, TMEM106B,
TMEM123, FAM13C, RPL34, VIRMA, POLQ, WDR37, PTPRQ, NFIL3, ANGPT2, SLC41A2, FOXD4L6, RGS21, HSDL2, PKP2, OR2L13, ZNF680, MS4A4A, RCHY1, IFNA8, BAZ1A, HAUS4, GPR180, ANKRD34B, KCNRG, SYBU,
DMAC1, TOX, FOXD4L3, FAT4, APAF1, GON4L, JAK2, MANEA, SHISA3, CDC20B, JARID2, POLK, ELAPOR2, FAM161A, WFDC13, INSYN2A, RP2, FNDC3A, ZNRF2, LRRN1, SMCO1, FAM47E, ABCE1, IRF2BP2, LRRC18,
FAM91A1, DKK2, ABCD3, FBXO48, NIP7, PRR16, DMAC2L, C1GALT1C1, TBC1D26, ZNF365, EDEM1, ANKRD7, ZNF140, MIS18A, PLGRKT, HLTF, NIBAN1, RUSC2, STRIP2, KCNJ15, POLI, JAM2, CCDC91, ACTR2, ADH4,
CYP4F11, DTNA, PFDN4, SETD9, NCK1, PTGS2, RREB1, BBS7, LHFPL5, SLC38A3, ZNF345, ARHGEF7, ALKAL2, ADAM12, PPM1B, RBM26, ATP6V1G1, KDM5D, SDHD, SLC66A1LP, FAM135A, NMUR2, C8orf34, ANOS1, COA1,
LURAP1L, ARHGEF10L, OR4N4, KLHL14, FMO2, SOX1, TCF12, PAPSS1, ZBTB40, PPP1R2, ELOVL6, PRH2, DYNC2H1, CDH17, GNPDA2, FBXO36, MCM8, CEP76, SCML1, MYLIP, ST3GAL5, ARHGEF38, TMEM207, WDR35, ATAD1,
SYPL2, C7, SMAD9, ATP5MG, EIF2A, TIMM21, HNF4G, KIAA0586, FPR3, PLCL1, MBLAC2, SI, HORMAD2, TSNAX, SLC15A2, PRDM1, SH2D1A, FBXO4, ZNF485, AK7, MREG, TMEM132C, STAP1, NDUFA5, NAPEPLD,
TMEM245, PROS1, SLC30A10, PHTF2, MCHR2, PPFIBP1, HTRA2, INSIG2, TEX12, ITIH5, NT5DC1, BLOC1S4, KIF13A, SLC5A8, PHACTR2, DNAJC11, ATAD2B, VGLL2, SNCA, OOSP2, SLC35A5, P2RY14, CCDC179, TAF12, DYNLT3,
ACYP1, GPR65, SLC66A3, TMEM38B, N4BP2L1, TERB2, DMGDH, DDX55, HTR2C, HELLS, ASPA, APCDD1, CRB1, ETS2, MMP8, HTR7, CHAD, TMEM26, POLR1F, AHSA2P, SGCD, VPS41, CCNE2, EFCAB5, HEATR5A,
RPS6KA6, TMEM179B, IL18R1, CYP3A4, ZNF587B, ST7, SMIM13, QRSL1, URB2, TTF2, LMBRD1, KL, TRMT11, PGGT1B, SCOC, OR12D3, MPP7, CCNA2, PNRC1, ACADM, OR7A5, SLC35D4, MBL2, IBSP, MAP4K3,
TCAIM, DPP8, RAB12, TBC1D9, LIMCH1, CGNL1, RFX7, BRD10, TMEM135, BBS12, RPL22L1, SRSF2, STON1, CPE, NIPBL, DEDD, SYNE2, SHFL, CDK1, EFHC2, TEX15, C9orf72, DZIP1, MRPL42, IMMP2L,
IFIT5, FKBP5, RNF170, FAM169A, CD46, RAG2, RAB3GAP2, PDK1, MICB, CROT, MCIDAS, OSGIN2, ZWINT, LDHA, SLF1, DIPK2A, ATP11A, SLC8A1, RCBTB2, KCNV1, GCSAML, RIMBP2, ATRX, MPZL2, LRIT2,
CEP120, NCBP1, ANO4, ABCC12, LIN28B, ARFGEF3, AIMP1

Set: hsa-miR-374b
Link: http://www.targetscan.org/cgi-bin/targetscan/vert_70/targetscan.cgi?mirg=hsa-miR-374b
